# type 1 galanin receptor binding

Organism: Mus musculus
Source: Gene Ontology annotations
Aspect: molecular function
Evidence codes: IEA electronic annotation; ISO sequence orthology; ISS sequence or structural similarity

Binding to a type 1 galanin receptor.

Genes annotated directly (1):
- Gal (galanin and GMAP prepropeptide): enables, ISS; IEA; ISO

Identifier: GO:0031764
Parent terms: is a galanin receptor binding
